Organism: Mus musculus
Source: miEAA, miRTarBase mature

microRNAs (2):
mmu-miR-3971, mmu-miR-5046

microRNA set: Dlx1
